# CTNNB1 (catenin beta 1) (part 1 of 2)

Organism: Homo sapiens
Source: GTRD 20.06
Method: at least one ChIP-seq meta-cluster of the factor in the promoter, -1000 to +100 bp from the transcription start site

Bound genes (5485):
A1BG, A1BG-AS1, A2M-AS1, AAAS, AAGAB, AAK1, AAR2, AARSD1, AASDHPPT, ABCB10, ABCB6, ABCB7, ABCB9, ABCC10, ABCC12, ABCD1, ABCE1, ABCF1, ABHD10, ABHD11, ABHD12, ABHD13, ABHD18, ABHD2, ABI1,
ABI2, ABRACL, ABRAXAS1, AC002310.2, AC002310.4, AC002470.1, AC004908.2, AC005342.1, AC005523.1, AC005632.3, AC005696.1, AC005696.2, AC005746.2, AC005786.2, AC006449.6, AC007950.2, AC007993.2, AC008083.3, AC008572.1, AC008735.2, AC008738.1, AC008750.5, AC008764.6, AC008883.2, AC009055.2,
AC009097.4, AC009133.4, AC009522.1, AC009654.1, AC009812.1, AC009951.5, AC009961.1, AC010335.1, AC010654.1, AC010761.2, AC010997.3, AC011445.2, AC011586.1, AC012065.1, AC012313.7, AC012313.9, AC013394.1, AC013480.1, AC013565.3, AC015795.1, AC015802.4, AC015849.2, AC015912.3, AC016257.1, AC016773.1,
AC016831.1, AC016876.3, AC018558.2, AC020659.2, AC022007.1, AC022087.1, AC022098.4, AC022154.1, AC022509.3, AC023137.1, AC024267.6, AC025048.1, AC026191.1, AC026785.3, AC027031.2, AC027682.6, AC027801.1, AC051619.8, AC053503.5, AC068473.5, AC068580.1, AC068790.6, AC069213.1, AC073263.2, AC073389.1,
AC073842.2, AC074050.3, AC078802.1, AC078846.1, AC078850.2, AC079305.1, AC079305.3, AC079336.1, AC079385.2, AC079447.1, AC079896.1, AC079988.1, AC083880.1, AC084018.1, AC084018.2, AC087235.2, AC087388.1, AC087752.3, AC091163.1, AC091179.1, AC091271.1, AC091820.2, AC092535.4, AC092634.4, AC092675.1,
AC092720.1, AC092944.1, AC093010.2, AC093074.1, AC093503.1, AC093512.1, AC093732.2, AC096920.1, AC098614.1, AC098850.2, AC099508.1, AC100778.2, AC100778.3, AC100872.2, AC103702.1, AC103724.3, AC103952.1, AC104002.3, AC104393.1, AC106028.2, AC106739.1, AC110285.6, AC112907.3, AC114271.1, AC118553.1,
AC118755.1, AC120024.1, AC120498.9, AC121761.2, AC121764.1, AC123595.2, AC124067.4, AC124861.1, AC127521.1, AC127522.1, AC128687.2, AC130343.2, AC132938.1, AC133552.5, AC134312.6, AC134349.1, AC135048.3, AC135178.4, AC136475.4, AC138207.4, AC138466.3, AC139493.2, AC139530.1, AC145285.3, AC145285.6,
AC147651.3, AC233992.3, AC242426.2, AC242426.3, AC245014.3, AC254633.1, ACACA, ACACB, ACAD9, ACADSB, ACAP2, ACAP3, ACBD3, ACBD5, ACCS, ACD, ACER2, ACIN1, ACO2, ACOT11, ACOT13, ACOT7, ACOX3, ACP2, ACP7,
ACSF3, ACSL4, ACSL6, ACTB, ACTMAP, ACTN1, ACTN3, ACTN4, ACTR3C, ACTR6, ACVR1C, ACVR2A, ACYP2, AD000671.3, ADA, ADAM17, ADAM29, ADAM32, ADAMTS1, ADAMTS7P4, ADAMTSL5, ADAP2, ADAR, ADARB1, ADAT1,
ADAT2, ADCY5, ADCY6, ADCY6-DT, ADD1, ADGRB3, ADGRL1, ADGRL4, ADGRV1, ADIPOQ, ADISSP, ADK, ADNP, ADO, ADPGK, ADPRHL1, ADPRM, ADRM1, ADSS2, AEBP2, AEN, AFF4-DT, AFG3L1P, AFG3L2, AGA,
AGBL3, AGGF1, AGK, AGK-DT, AGL, AGO3, AHCTF1, AHCY, AHCYL2, AHSA1, AHSA2P, AIDA, AIFM1, AIFM2, AIG1, AK2, AK4, AKAP1, AKAP1-DT, AKAP11, AKAP17A, AKAP19, AKAP9, AKIRIN1, AKIRIN2,
AKNAD1, AKR7A2, AKT1S1, AKT2, AKT3, AKTIP, AL020996.1, AL031665.2, AL035427.1, AL049597.2, AL049840.4, AL109811.4, AL117379.1, AL118558.3, AL121612.1, AL121761.1, AL121829.2, AL132655.3, AL133551.1, AL137856.1, AL138767.1, AL138831.2, AL138885.2, AL157813.1, AL158835.2,
AL160291.1, AL160313.1, AL160411.1, AL161757.2, AL161772.1, AL162171.1, AL162311.3, AL162386.2, AL162595.2, AL353622.2, AL353708.1, AL353708.3, AL355075.4, AL356652.1, AL358472.4, AL358613.2, AL358933.1, AL359710.1, AL359878.1, AL359915.1, AL360012.1, AL392172.1, AL445685.1, AL449266.1, AL451085.1,
AL512288.1, AL512506.1, AL512625.2, AL513324.1, AL590644.1, AL596094.1, AL645939.4, AL844908.2, ALCAM, ALDH18A1, ALDH3A2, ALDH3B2, ALDH4A1, ALDH5A1, ALDH7A1, ALDOA, ALG10, ALG10B, ALG2, ALG5, ALKBH2, ALKBH3, ALOX12B, ALOXE3, AMACR,
AMDHD2, AMER1, AMER3, AMFR, AMN1, AMN1-AS1, AMOTL1, AMOTL2, ANAPC10, ANAPC13, ANAPC2, ANAPC4, ANAPC5, ANG, ANKEF1, ANKFY1, ANKHD1, ANKIB1, ANKMY2, ANKRD1, ANKRD12, ANKRD13A, ANKRD13C, ANKRD13C-DT, ANKRD16,
ANKRD17, ANKRD17-DT, ANKRD20A3P, ANKRD20A5P, ANKRD20A8P, ANKRD33BP1, ANKRD34C-AS1, ANKRD36, ANKRD40, ANKRD46, ANKRD49, ANKRD50, ANKRD54, ANKRD6, ANP32B, ANTKMT, ANTXR2, ANXA11, ANXA2, ANXA3, ANXA4, ANXA5, ANXA7, AP000640.1, AP000769.2,
AP001160.2, AP001178.1, AP001269.4, AP001412.1, AP001437.1, AP002478.2, AP002770.1, AP003068.1, AP005202.1, AP005264.1, AP005329.3, AP1G2, AP2B1, AP2M1, AP2S1, AP3B2, AP3M2, AP3S2, AP4B1, AP4E1, AP4M1, AP5B1, APAF1, APBA1, APBA2,
APBB2, APCDD1, APEH, APH1A, API5, APIP, APLP1, APOO, APPBP2, APPL1, AQR, ARAP1, AREL1, ARF3, ARFGAP1, ARFGAP2, ARFIP2, ARHGAP1, ARHGAP31, ARHGAP31-AS1, ARHGAP4, ARHGEF1, ARHGEF2, ARHGEF2-AS2, ARHGEF28,
ARHGEF40, ARHGEF7, ARID1A, ARID1B, ARID2, ARID3A, ARID4B, ARID5A, ARL6IP4, ARL8A, ARMC10, ARMC2, ARMC6, ARMC8, ARPC1B, ARPC4, ARPC4-TTLL3, ARPC5L, ARPIN, ARPIN-AP3S2, ARRDC1-AS1, ARRDC3, ARRDC3-AS1, ARSD, ARSK,
ARV1, ASAP3, ASB2, ASCC2, ASH1L, ASH2L, ASIC1, ASNSD1, ASPH, ASPHD1, ASPSCR1, ASS1, ASTN2, ASXL1, ATAD2B, ATAD3A, ATE1, ATF2, ATF4, ATF6, ATF6-DT, ATF7, ATF7-NPFF, ATG16L2, ATG2B,
ATG3, ATG4A, ATG4B, ATG5, ATL3, ATMIN, ATN1, ATP10D, ATP11A, ATP13A3, ATP13A4, ATP1A1-AS1, ATP1B1, ATP5F1C, ATP5MC1, ATP5MC2, ATP5MF, ATP5MF-PTCD1, ATP5PB, ATP5PF, ATP6AP2, ATP6V0C, ATP6V1B2, ATP7A, ATP8B1-AS1,
ATPSCKMT, ATR, ATRAID, ATXN2L, AURKAIP1, AURKB, AUTS2, AXDND1, AXIN2, AXL, AZGP1, AZI2, AZIN2, B3GALT4, B3GALT6, B3GALT9, B3GAT3, B3GNT8, B4GALNT3, B4GALT2, B4GALT7, B9D1, BACE1, BAIAP2, BAMBI,
BANF1, BANP, BARD1, BARHL1, BATF3, BAX, BBOF1, BBS1, BBS4, BBS5, BBS9, BCAP29, BCAP31, BCAR1, BCAR4, BCAS3, BCAS4, BCAT2, BCCIP, BCL2L12, BCL2L14, BCL6, BCL7C, BCL9, BCL9L,
BCLAF1, BCR, BDNF, BDNF-AS, BEND6, BFSP1, BHLHE40-AS1, BICD1, BICDL1, BIN1, BIRC2, BIVM, BLOC1S5, BLOC1S5-TXNDC5, BLTP2, BLVRB, BMAL1, BMF, BMI1, BMP7, BMP8B, BMPR1B, BMS1, BMS1P1, BNC1,
BNIP2, BOLA1, BOLA3, BOLA3-DT, BOP1, BORCS8, BPNT2P1, BPTF, BRAF, BRAT1, BRCC3, BRD7, BRF1, BRF2, BRI3, BRINP1, BRINP2, BROX, BRSK2, BSCL2, BSPH1, BSPRY, BSX, BTBD1, BTBD10,
BTG1, BTN2A3P, BUB1B, BUD13, BUD13-DT, BUD23, BUD31, BZW1, BZW2, C10orf143, C10orf88, C10orf90, C10orf95-AS1, C11orf58, C11orf71, C12orf76, C14orf39, C14orf93, C15orf62, C16orf46, C16orf95-DT, C17orf114, C17orf75, C18orf32, C1D,
C1orf159, C1orf167, C1orf174, C1orf35, C1orf53, C1orf74, C1RL, C1RL-AS1, C22orf46P, C2CD3, C2CD5, C2orf15, C2orf42, C2orf76, C3orf38, C4orf36, C4orf46, C5orf24, C6orf120, C6orf62, C6orf89, C8orf33, C8orf58, C8orf76, C9orf43,
CA10, CAB39L, CABIN1, CABP1-DT, CACNA1D, CACNA2D1, CACNB3, CACNG2, CACUL1, CACYBP, CADPS, CAGE1, CALB1, CALHM2, CALM1, CALM3, CAMK1, CAMK2B, CAMK2D, CAMK2G, CAMKMT, CAMLG, CAMTA1, CAND1, CAND2,
CANX, CAPN15, CAPN2, CAPN3, CAPN7, CAPRIN2, CAPS2, CARD10, CARD14, CARF, CARMIL1, CARMIL2, CARS2, CASC3, CASKIN2, CASP6, CASP9, CASS4, CASTOR2, CATSPER1, CATSPERE, CAV1, CBFA2T3, CBR4, CBX3,
CBX3P2, CBX4, CCAR2, CCBE1, CCDC102A, CCDC106, CCDC112, CCDC12, CCDC122, CCDC124, CCDC13, CCDC14, CCDC144CP, CCDC167, CCDC171, CCDC24, CCDC28A, CCDC28A-AS1, CCDC47, CCDC57, CCDC59, CCDC6, CCDC7, CCDC77, CCDC85C,
CCDC88C, CCDC88C-DT, CCDC92, CCDC92B, CCDC97, CCDC9B, CCER1, CCHCR1, CCL28, CCM2, CCNB1, CCNC, CCND1, CCNE1, CCNE2, CCNG1, CCNH, CCNJ, CCNL2, CCNT1, CCNY, CCPG1, CCR10, CCT4, CCT5,
CCT6A, CCT6B, CCT7, CCT8, CD274, CD2AP, CD320, CD63, CD63-AS1, CD82, CD83, CD99L2, CDC123, CDC14A, CDC14B, CDC20, CDC20-DT, CDC25B, CDC26, CDC42, CDC42BPA, CDC42EP4, CDC42SE2, CDC45, CDC50B,
CDC5L, CDCA3, CDCA5, CDCA7L, CDH13-AS2, CDH15, CDH23, CDH26, CDIN1, CDIPT, CDIPTOSP, CDK11A, CDK12, CDK19, CDK5R1, CDK5RAP1, CDK5RAP2, CDK5RAP3, CDK6, CDK7, CDKL1, CDKL2, CDKL3, CDKN2AIP, CDKN2C,
CDNF, CDON, CDR2, CDR2-DT, CDT1, CDX1, CEACAM16, CELF1, CELF3, CELF6, CENPB, CENPBD1P, CENPC, CENPE, CENPK, CENPP, CENPQ, CENPT, CENPU, CENPV, CEP112, CEP126, CEP135, CEP15, CEP170,
CEP170B, CEP192, CEP192P1, CEP295, CEP350, CEP63, CEP76, CEP89, CER1, CERCAM, CES2, CES3, CETN2, CETN3, CETN3-AS1, CFAP144, CFAP184, CFAP20, CFAP263, CFAP276, CFAP298, CFAP298-TCP10L, CFAP52, CFAP53, CFAP54,
CFAP58, CFAP58-DT, CFAP70, CFAP77, CFDP1, CGGBP1, CGN, CGRRF1, CHAC2, CHAF1A, CHAF1B, CHAMP1, CHCHD2, CHCHD4, CHCHD7, CHCT1, CHD2, CHD9, CHDH, CHERP, CHFR, CHIC2, CHLSN, CHMP1A, CHMP3,
CHMP4A, CHMP4B, CHMP7, CHPF, CHRAC1, CHRM1-AS1, CHRM3, CHRNA4, CHRNA7, CHRNB1, CHROMR, CHST12, CHST8, CHUK, CHURC1, CHURC1-FNTB, CIAO1, CIAO2B, CIAO3, CIAPIN1, CIDEB, CIDECP1, CIITA, CIMAP1B, CIMIP4,
CIP2A, CITED2, CITED4, CKLF, CKLF-CMTM1, CKS1B, CLASP2, CLBA1, CLCC1, CLCN5, CLCN7, CLDN23, CLDN3, CLDND1, CLEC18B, CLEC4OP, CLIC1, CLIC4, CLK3, CLOCK, CLP1, CLPB, CLPTM1, CLPX, CLSTN1,
CLTC, CLUH, CMBL, CMC1, CMPK2, CMTR1, CMTR2, CNBD2, CNGA1, CNIH2, CNIH3, CNKSR1, CNNM2, CNNM4, CNOT6, CNP, CNPY2, CNTNAP2, CNTNAP5, CNTNAP5-DT, CNTROB, COA6, COASY, COBLL1, COL16A1,
COL4A2, COL4A3, COL5A3, COL6A1, COL6A4P1, COLGALT1, COMMD1, COMMD2, COMMD4, COMMD6, COPB2, COPB2-DT, COPRS, COPS2, COPS3, COPS5, COPS6, COPS7A, COPS7B, COPS8, COPS8-DT, COPS9, COQ2, COQ3, COQ4,
COQ5, COQ7-DT, COQ9, CORO6, CORO7, COSMOC, COX11, COX16, COX17, COX19, COX7A2, COX7B, CPB2-AS1, CPE, CPEB4, CPLX2, CPLX3, CPNE4, CPNE7, CPOX, CPQ, CPSF1, CPSF2, CPSF3, CRBN,
CREB1, CREB3L4, CREBL2, CREBRF, CREBZF, CRIP2, CRISP3, CRLF1, CRLF3, CRLS1, CROCC, CROCCP2, CRTC1, CRTC3, CRYBA2, CSDE1, CSNK1D, CSNK1G2, CSNK2B, CSPP1, CST3, CST5, CSTB, CSTF2, CSTF2T,
CSTF3, CSTF3-DT, CSTPP1, CTB-30L5.1, CTBP1-DT, CTDP1, CTDSP2, CTIF, CTNND2, CTPS1, CTSA, CTSC, CTSD, CTSH, CTTNBP2NL, CTU2, CTXN2, CUEDC2, CUL2, CUL3, CUL4A, CUL4B, CUL5, CUL7, CUTA,
CUX1, CWC27, CXCL16, CXCL2, CXorf38, CXXC1, CXXC5, CYB561, CYB561D1, CYB5A, CYB5D1, CYB5R4, CYBC1, CYC1, CYP1B1, CYP26B1, CYP2E1, CYP2R1, CYP2S1, CYP51A1, CYP51A1-AS1, CYREN, CYTH2, D21S2088E, DAAM1,
DAB2IP, DAGLA, DALRD3, DAP3, DAPL1, DARS1, DBF4, DBF4B, DBI, DBNDD2, DBNL, DBR1, DCAF1, DCAF11, DCAF15, DCAF16, DCAF17, DCAF6, DCAF8, DCAKD, DCBLD1, DCDC1, DCLK1, DCLRE1B, DCLRE1C,
DCP1A, DCP1B, DCTN2, DCTN5, DCUN1D1, DCUN1D3, DDAH2, DDB1, DDHD1, DDHD1-DT, DDHD2, DDIT4, DDX1, DDX11, DDX11-AS1, DDX11L10, DDX11L5, DDX18, DDX19A, DDX19A-DT, DDX23, DDX31, DDX41, DDX42, DDX50,
DDX51, DDX54, DDX55, DDX56, DDX59, DDX60, DEDD2, DEF6, DEF8, DENND4A, DENR, DEPDC1B, DEPDC5, DERA, DET1, DFFA, DGAT2, DGAT2-DT, DGCR8, DGUOK, DGUOK-AS1, DHDDS, DHFR2, DHODH, DHPS,
DHRS1, DHRS13, DHRS4-AS1, DHRS4L2, DHX16, DHX29, DHX33, DHX37, DIAPH2, DIDO1, DIRAS2, DIS3, DISP2, DISP3, DIXDC1, DKK1, DLG1, DLG1-AS1, DLG2, DLG5, DLST, DLX1, DMAP1, DMRT2, DNAAF11,
DNAAF3, DNAAF3-AS1, DNAH11, DNAH14, DNAH2, DNAI1, DNAI7, DNAJA3, DNAJB11, DNAJB2, DNAJB4, DNAJC14, DNAJC16, DNAJC17, DNAJC19, DNAJC2, DNAJC24, DNAJC25, DNAJC25-GNG10, DNAJC27, DNAJC27-AS1, DNAJC4, DNAJC6, DNAJC7, DNASE1,
DNASE2, DNER, DNM1, DNMT1, DNMT3A, DNPH1, DNTTIP2, DOCK7, DOHH, DOK1, DOP1B, DOT1L, DPF1, DPH1, DPH5, DPH5-DT, DPH6, DPH6-DT, DPH7, DPM1, DPM3, DPP10, DPP7, DPP9, DPY19L3,
DPY19L3-DT, DPY19L4, DPYSL2, DPYSL3, DR1, DRC1, DRC4, DRC9, DRD3, DRG1, DRG2, DSE, DSP-AS1, DST, DSTYK, DTD1, DTD2, DTWD1, DTX2P1-UPK3BP1-PMS2P11, DTX4, DUS1L, DUS2, DUSP10, DUSP18, DUSP4,
DUSP6, DUT, DVL2, DVL3, DYNC2H1, DYNC2I2, DYNC2LI1, DYNLL1, DYNLL2, DYNLL2-DT, DYNLT2, DYNLT2B, DYRK1A, DZIP3, E2F3, E2F4, E2F6, E2F7, EARS2, EBNA1BP2, ECD, ECH1, ECSIT, ECT2, EDC4,
EDEM3, EDRF1, EDRF1-DT, EED, EEF1A1, EEF1A1P23, EEF1D, EEF1E1, EEF1G, EEF2K, EEFSEC, EEPD1, EFCAB6, EFCAB7, EFEMP2, EFHC1, EFHD1, EFL1, EFNA3, EFNA4, EFNA4-EFNA3, EGLN2, EGLN3, EGR1, EHBP1-AS1,
EHBP1L1, EHD1, EHHADH, EHMT1, EIF1AD, EIF2AK2, EIF2AK4, EIF2B4, EIF2D, EIF3B, EIF3F, EIF3H, EIF3L, EIF4A2, EIF4A3, EIF4E2, EIF4ENIF1, EIF5, EIF5B, EIPR1, ELAC1, ELAPOR1, ELAVL1, ELK4, ELL3,
ELMO3, ELMOD2, ELN, ELOA, ELOVL7, ELP2, EMC1, EMC3, EMC7, EMC9, EMD, EME2, EMG1, EMG1-1, EML2, EML6, EMSY-DT, ENAH, ENDOV, ENO4, ENOPH1, ENOSF1, ENOX2, ENPP3, ENSG00000064489,
ENSG00000100101, ENSG00000111671, ENSG00000111850, ENSG00000115239, ENSG00000116957, ENSG00000120341, ENSG00000120709, ENSG00000124224, ENSG00000139323, ENSG00000144785, ENSG00000148362, ENSG00000154874, ENSG00000158169, ENSG00000159239, ENSG00000163156, ENSG00000163602, ENSG00000166848, ENSG00000167774, ENSG00000169093, ENSG00000174840, ENSG00000176700, ENSG00000178636, ENSG00000180071, ENSG00000181135, ENSG00000181222,
ENSG00000186184, ENSG00000186301, ENSG00000187812, ENSG00000196096, ENSG00000196295, ENSG00000196741, ENSG00000197182, ENSG00000198948, ENSG00000203546, ENSG00000203761, ENSG00000204422, ENSG00000204709, ENSG00000204818, ENSG00000204860, ENSG00000206417, ENSG00000206828, ENSG00000212127, ENSG00000213204, ENSG00000214369, ENSG00000214826, ENSG00000214900, ENSG00000214999, ENSG00000215067, ENSG00000215154, ENSG00000215156,
ENSG00000215158, ENSG00000215177, ENSG00000215790, ENSG00000216775, ENSG00000217372, ENSG00000223508, ENSG00000223621, ENSG00000223635, ENSG00000223725, ENSG00000223745, ENSG00000224032, ENSG00000224078, ENSG00000224157, ENSG00000224321, ENSG00000224358, ENSG00000224579, ENSG00000224897, ENSG00000225138, ENSG00000225302, ENSG00000225510, ENSG00000225511, ENSG00000225806, ENSG00000226200, ENSG00000226570, ENSG00000226580,
ENSG00000226644, ENSG00000226659, ENSG00000226747, ENSG00000226767, ENSG00000226864, ENSG00000226965, ENSG00000227038, ENSG00000227141, ENSG00000227398, ENSG00000227492, ENSG00000227589, ENSG00000227775, ENSG00000227934, ENSG00000227959, ENSG00000227992, ENSG00000228015, ENSG00000228043, ENSG00000228201, ENSG00000228265, ENSG00000228274, ENSG00000228293, ENSG00000228624, ENSG00000228782, ENSG00000228801, ENSG00000228839,
ENSG00000228917, ENSG00000229167, ENSG00000229473, ENSG00000229539, ENSG00000229715, ENSG00000229931, ENSG00000230021, ENSG00000230124, ENSG00000230530, ENSG00000230555, ENSG00000230661, ENSG00000230731, ENSG00000230955, ENSG00000230992, ENSG00000231154, ENSG00000231304, ENSG00000231711, ENSG00000231770, ENSG00000231909, ENSG00000232022, ENSG00000232298, ENSG00000232725, ENSG00000232903, ENSG00000232912, ENSG00000233008,
ENSG00000233058, ENSG00000233246, ENSG00000233275, ENSG00000233483, ENSG00000233547, ENSG00000233672, ENSG00000233695, ENSG00000233797, ENSG00000233871, ENSG00000233937, ENSG00000234233, ENSG00000234688, ENSG00000234695, ENSG00000234699, ENSG00000235010, ENSG00000235021, ENSG00000235151, ENSG00000235354, ENSG00000235924, ENSG00000236153, ENSG00000236255, ENSG00000236514, ENSG00000236527, ENSG00000236617, ENSG00000236751,
ENSG00000236816, ENSG00000236888, ENSG00000237021, ENSG00000237126, ENSG00000237352, ENSG00000237438, ENSG00000237530, ENSG00000238287, ENSG00000238290, ENSG00000239445, ENSG00000239969, ENSG00000240050, ENSG00000240875, ENSG00000244619, ENSG00000245059, ENSG00000245526, ENSG00000245552, ENSG00000245750, ENSG00000245904, ENSG00000245958, ENSG00000246250, ENSG00000246334, ENSG00000246560, ENSG00000247199, ENSG00000247324,
ENSG00000248351, ENSG00000248503, ENSG00000248925, ENSG00000250061, ENSG00000250115, ENSG00000250299, ENSG00000250432, ENSG00000250519, ENSG00000250600, ENSG00000250622, ENSG00000250644, ENSG00000250938, ENSG00000251131, ENSG00000251151, ENSG00000251445, ENSG00000251569, ENSG00000251604, ENSG00000251670, ENSG00000252211, ENSG00000253125, ENSG00000253320, ENSG00000253477, ENSG00000253582, ENSG00000253603, ENSG00000253633,
ENSG00000253669, ENSG00000253882, ENSG00000254593, ENSG00000254610, ENSG00000254692, ENSG00000254732, ENSG00000254779, ENSG00000254929, ENSG00000255073, ENSG00000255104, ENSG00000255136, ENSG00000255145, ENSG00000255198, ENSG00000255254, ENSG00000255507, ENSG00000255508, ENSG00000255513, ENSG00000255552, ENSG00000255663, ENSG00000255835, ENSG00000255872, ENSG00000255992, ENSG00000256028, ENSG00000256035, ENSG00000256164,
ENSG00000256540, ENSG00000256632, ENSG00000256861, ENSG00000256950, ENSG00000256969, ENSG00000257052, ENSG00000257155, ENSG00000257489, ENSG00000257512, ENSG00000257800, ENSG00000257935, ENSG00000258017, ENSG00000258256, ENSG00000258290, ENSG00000258384, ENSG00000258568, ENSG00000258592, ENSG00000258623, ENSG00000258633, ENSG00000258653, ENSG00000258881, ENSG00000258957, ENSG00000258982, ENSG00000259003, ENSG00000259171,
ENSG00000259215, ENSG00000259235, ENSG00000259349, ENSG00000259424, ENSG00000259467, ENSG00000259522, ENSG00000259577, ENSG00000259632, ENSG00000259685, ENSG00000259687, ENSG00000259717, ENSG00000259784, ENSG00000259943, ENSG00000260018, ENSG00000260093, ENSG00000260148, ENSG00000260159, ENSG00000260213, ENSG00000260233, ENSG00000260285, ENSG00000260341, ENSG00000260420, ENSG00000260430, ENSG00000260475, ENSG00000260498,
ENSG00000260572, ENSG00000260778, ENSG00000260927, ENSG00000261067, ENSG00000261299, ENSG00000261420, ENSG00000261437, ENSG00000261439, ENSG00000261459, ENSG00000261485, ENSG00000261553, ENSG00000262001, ENSG00000262099, ENSG00000262660, ENSG00000263020, ENSG00000263212, ENSG00000263620, ENSG00000263809, ENSG00000263917, ENSG00000264187, ENSG00000264545, ENSG00000264920, ENSG00000265257, ENSG00000265818, ENSG00000266202,
ENSG00000266824, ENSG00000266969, ENSG00000267001, ENSG00000267140, ENSG00000267146, ENSG00000267228, ENSG00000267261, ENSG00000267278, ENSG00000267280, ENSG00000267321, ENSG00000267334, ENSG00000267395, ENSG00000267422, ENSG00000267475, ENSG00000267598, ENSG00000267699, ENSG00000267740, ENSG00000267750, ENSG00000267858, ENSG00000268107, ENSG00000268133, ENSG00000268173, ENSG00000268230, ENSG00000268364, ENSG00000268744,
ENSG00000268750, ENSG00000268858, ENSG00000269038, ENSG00000269054, ENSG00000270136, ENSG00000270299, ENSG00000270344, ENSG00000270435, ENSG00000270761, ENSG00000270775, ENSG00000270982, ENSG00000271040, ENSG00000271335, ENSG00000271380, ENSG00000271414, ENSG00000271538, ENSG00000271855, ENSG00000271888, ENSG00000271991, ENSG00000272205, ENSG00000272259, ENSG00000272384, ENSG00000272647, ENSG00000272657, ENSG00000272662,
ENSG00000272663, ENSG00000272692, ENSG00000272710, ENSG00000272741, ENSG00000272752, ENSG00000272822, ENSG00000272853, ENSG00000272869, ENSG00000272888, ENSG00000272916, ENSG00000272933, ENSG00000272967, ENSG00000273015, ENSG00000273049, ENSG00000273129, ENSG00000273184, ENSG00000273259, ENSG00000273270, ENSG00000273345, ENSG00000273674, ENSG00000273784, ENSG00000273812, ENSG00000274430, ENSG00000274760, ENSG00000274836,
ENSG00000274922, ENSG00000275784, ENSG00000276116, ENSG00000276302, ENSG00000276685, ENSG00000276784, ENSG00000277013, ENSG00000277072, ENSG00000277142, ENSG00000277599, ENSG00000277602, ENSG00000277830, ENSG00000278013, ENSG00000278050, ENSG00000278144, ENSG00000278499, ENSG00000278791, ENSG00000278922, ENSG00000279140, ENSG00000279259, ENSG00000279306, ENSG00000279329, ENSG00000279393, ENSG00000279422, ENSG00000279539,
ENSG00000279613, ENSG00000279663, ENSG00000279691, ENSG00000279692, ENSG00000279781, ENSG00000279799, ENSG00000279865, ENSG00000279886, ENSG00000279901, ENSG00000279939, ENSG00000280129, ENSG00000280152, ENSG00000280161, ENSG00000280186, ENSG00000280200, ENSG00000280354, ENSG00000280367, ENSG00000280426, ENSG00000280671, ENSG00000280987, ENSG00000281010, ENSG00000281126, ENSG00000281311, ENSG00000282381, ENSG00000282501,
ENSG00000282682, ENSG00000282988, ENSG00000282995, ENSG00000283142, ENSG00000283189, ENSG00000283196, ENSG00000283245, ENSG00000283332, ENSG00000283352, ENSG00000283528, ENSG00000283549, ENSG00000283563, ENSG00000283619, ENTPD1-AS1, ENTPD5, ENTREP2, EOGT, EP400, EP400P1, EPB41L1, EPB41L2, EPC2, EPCAM, EPCIP-AS1, EPHA10,
EPHA3, EPHA7, EPHB2, EPHB3, EPHX1, EPM2AIP1, EPN1, EPS15, ERAP1, ERBB3, ERC2, ERCC1, ERCC6L2, ERCC6L2-AS1, EREG, ERF, ERG28, ERGIC2, ERH, ERI1, ERI2, ERICH6, ERICH6-AS1, ERLIN2, ERMARD,
ERN1, ERRFI1, ESAM, ESAM-AS1, ESCO2, ESD, ESF1, ESRG, ESRP1, ESRP2, ESRRG, ETF1, ETFA, ETFBKMT, ETFDH, ETFRF1, ETHE1, ETNK2, ETV2, ETV4, ETV5, EVA1A-AS, EWSR1, EXD2, EXD3,
EXO5, EXOC2, EXOC3L1, EXOC6, EXOC7, EXOC8, EXOG, EXOSC10, EXOSC3, EXOSC4, EXOSC6, EXOSC8, EXOSC9, EYA3, F5, F8, FA2H, FAAH, FAAP24, FABP5P3, FADD, FADS1, FADS2, FAF1, FAF2,
FAHD1, FAHD2A, FAM111A, FAM111A-DT, FAM111B, FAM114A2, FAM117B, FAM120C, FAM131A, FAM133A, FAM133B, FAM135A, FAM149B1, FAM162A, FAM171A2, FAM171B, FAM177B, FAM178B, FAM184A, FAM193A, FAM199X, FAM217B, FAM219A, FAM21EP, FAM220A,
FAM227B, FAM228B, FAM237A, FAM241B, FAM24B, FAM47E, FAM50B, FAM66B, FAM76A, FAN1, FANCB, FANCD2, FANCE, FANCG, FANK1, FARSA, FASTKD2, FASTKD5, FAT1, FAXC, FBF1, FBH1, FBLL1, FBN1, FBN1-DT,
FBRS, FBRSL1, FBXL13, FBXL19, FBXL2, FBXL5, FBXO16, FBXO22, FBXO25, FBXO27, FBXO28, FBXO3, FBXO31, FBXO33, FBXO38, FBXO45, FBXO46, FBXO6, FBXO9, FBXW2, FBXW8, FBXW9, FCF1, FCHO2, FCMR,
FCSK, FDPS, FEM1A, FEN1, FENDRR, FER1L4, FERMT1, FERRY3, FGD6, FGF12, FGF17, FGF18, FGFR1OP2, FGFRL1, FH, FHAD1, FHDC1, FHL1P1, FHL2, FHOD3, FILIP1L, FIZ1, FJX1, FKBP10, FKBP14,
FKBP5, FKBPL, FLCN, FLG-AS1, FLI1, FLJ13224, FLJ30679, FLNA, FLT1, FNBP4, FNTA, FOS, FOXA1, FOXF1, FOXJ1, FOXJ3, FOXK2, FOXN2, FOXN3, FOXP2, FOXRED1, FPGT, FPGT-TNNI3K, FRA10AC1, FRAT1,
FRAT2, FRG1CP, FRG1HP, FRMD5, FRMD6, FRMD8, FSAF1, FSCN1, FSIP1, FSIP2, FST, FSTL5, FTCDNL1, FTO, FTSJ3, FUBP1, FUNDC1, FUNDC2, FUS, FUT8, FUT9, FUZ, FYCO1, FYN, FYRD1,
FZD1, FZD3, FZD6, FZR1, G3BP2, G6PD, GABPA, GABRA1, GAD1, GALE, GALK2, GALNT1, GALNT10, GALNT11, GALNT2, GALNT4, GALNT7, GALT, GAN, GAPLINC, GAPVD1, GAREM1, GARNL3, GARS1, GAS2L1,
GATAD2A, GATC, GATD1, GATD1-DT, GBA1, GBF1, GCA, GCC2, GCHFR, GCLM, GDAP1L1, GDE1, GDI2, GDPD5, GEMIN6, GEMIN7, GEMIN8, GET1, GET3, GET4, GFI1, GFM1, GFM2, GFOD1, GFUS,
GGA1, GGA3, GGH, GGNBP2, GGPS1, GGT5, GHR, GID8, GIN1, GINS1, GIPC2, GIT1, GJA3, GLA, GLB1L, GLCE, GLI2, GLI3, GLIPR1L1, GLOD4, GLRA1, GLT8D2, GLUD1, GLUD1P2, GLYR1,
GMCL1, GMFB, GMPPA, GNAI2, GNAS, GNB2, GNB5, GNG13, GNL3L, GNPAT, GNPDA1, GNRHR2, GOLGA1, GOLGA2P5, GOLGA3, GOLGA5, GOLGA7B, GOLGA7B-DT, GOLGA8A, GOLGA8B, GOLM1, GOLM2, GOLT1A, GORASP2, GOSR1,
GOT1, GOT1-DT, GPALPP1, GPAM, GPANK1, GPATCH2, GPATCH3, GPBP1, GPBP1L1, GPM6A, GPR108, GPR137, GPR146, GPR158, GPR161, GPR176, GPR176-DT, GPR19, GPR20, GPR6, GPR87, GPRC5C, GPSM3, GPX1, GRB2,
GREB1, GRHL1, GRHL2, GRHL2-DT, GRHL3, GRIA2, GRIN1, GRIP1, GRK3, GRK3-AS1, GRK4, GRM1, GRM2, GRPEL2, GRSF1, GRWD1, GSDMD, GSE1, GSK3A, GSS, GSTCD, GSTO1, GSTO2, GSX1, GTF2A1,
GTF2A1-AS1, GTF2B, GTF2F2, GTF2H2C, GTF2I, GTF2IP12, GTF2IRD1P1, GTF3C1, GTF3C2, GTF3C2-AS2, GTF3C3, GTF3C5, GTPBP4, GUCY1A2, GUCY1B1, GUK1, GULP1, H2AC20, H2AC7, H2AZ1, H2BC18, H2BC2P, H2BC8, H3-3B, H3C10,
H3C11, H3C9P, H4C13, HAGH, HAP1, HASPIN, HAUS2, HAUS3, HAUS5, HAUS5-DT, HAUS7, HAUS8, HBEGF, HBP1, HCCS, HCCS-DT, HCFC1, HCFC1R1, HCFC2, HCG15, HCG9, HCP5, HDAC10, HDAC2, HDAC6,
HDAC8, HDGF, HDHD2, HDHD3, HECA, HECTD4, HELLS, HELQ, HEMK1, HENMT1, HERC1, HERC2, HERC3, HERC5, HERC6, HERPUD2, HERPUD2-AS1, HEXD, HEYL, HFM1, HHATL, HIBCH, HIC1, HIF1AN, HIGD2B,
HIKESHI, HILPDA, HILPDA-AS1, HIP1, HIPK1, HIPK1-AS1, HIPK2, HIPK3, HIRA, HIVEP1, HIVEP2, HIVEP3, HLA-F, HLA-V, HLX, HM13, HMBOX1, HMGB1, HMGB3, HMGCLL1, HMGCS1, HMGN1, HMGN3, HMGN4, HMGN5,
HMGXB3, HMMR, HMOX2, HNF4G, HNRNPA2B1, HNRNPDL, HNRNPF, HNRNPH1, HNRNPH2, HNRNPH3, HNRNPK, HNRNPLL, HOMER1, HOMER2, HOPX, HOXB4, HOXC-AS1, HOXC10, HOXC6, HOXC9, HPD, HPF1, HPS4, HPSE, HRAS,
HRH1, HRH3, HRK, HSBP1, HSD11B1L, HSDL1, HSF1, HSF2, HSP90AA1, HSP90AB1, HSPA12A, HSPA13, HSPA14, HSPA4, HSPA4L, HSPBP1, HSPD1, HSPE1, HSPE1-MOB4, HSPH1, HTR1A, HTR5A, HUS1, HUWE1, HYAL2,
HYAL3, HYCC2, HYMAI, IARS2, ICMT, ICMT-DT, ID2, ID2-AS1, ID3, IDH1, IDH1-AS1, IDH2, IDH3B, IDH3G, IDI1, IER3IP1, IFITM10, IFITM3, IFRD1, IFT122, IFT27, IFT46, IFT56, IFT74, IFT74-AS1,
IFT80, IGBP1, IGF2BP2, IGFL4, IGHMBP2, IGSF10, IGSF11, IGSF3, IGSF9B, IKBIP, IKBKG, IKZF5, IL12RB1, IL17D, IL17RB, IL17RC, IL18, IL18R1, IL1R1, IL20, IL20RA, IL4I1, IL4R, IL6R, IL6ST,
IL6ST-DT, IL9RP5, ILF2, ILF3, ILF3-DT, ILK, IMMP2L, IMP3, INAFM1, ING1, INKA2, INKA2-AS1, INO80, INO80B, INO80B-WBP1, INO80C, INPP1, INPP5B, INPP5F, INPP5K, INPPL1, INSIG1, INSIG1-DT, INTS1, INTS12,
INTS13, INTS14, INTS15, INTS5, INTS9, INTU, IPO4, IPO9, IPO9-AS1, IPPK, IQCH, IQSEC1, IRAG1-AS1, IREB2, IRF2BP2, IRF3, IRGQ, ISG20L2, ISL2, ISLR2, ISM1, ISM2, IST1, ISY1, ISY1-RAB43,
ITGA3, ITGAE, ITGB1, ITGB1BP1, ITGB3BP, ITM2B, ITPKA, JADE1, JAG1, JAGN1, JARID2, JMJD4, JMJD8, JOSD2, JPX, JRK, JUND, KANK2, KANSL1, KANSL1-AS1, KANSL3, KARS1, KAT14, KATNA1, KATNBL1
